# c-di-GMP signaling

Organism: Canis lupus familiaris
Source: Gene Ontology annotations
Aspect: biological process
Evidence codes: IEA electronic annotation

Any process that mediates the transfer of information from one cell to another using c-di-GMP as the signal.

Genes annotated directly (2):
- NPPC (natriuretic peptide C): involved in, IEA
- NPR2 (natriuretic peptide receptor 2): involved in, IEA

Identifier: GO:0061939
Synonyms: 3',5'-cyclic di-GMP signaling; cyclic di-(3':5')-guanosine monophosphate signaling; cyclic di-GMP signaling; cyclic diguanylate signaling
Parent terms: is a cell-cell signaling
